Relations of Homo sapiens LRP6 in curated interaction databases, through Pathway Commons

LRP6 interacts with ADAM30 (BioGRID) [PMID 33961781]; ADAM33 (IntAct/BioGRID) [PMID 28514442, 33961781]; ADAMTS12 (BioGRID) [PMID 33961781]; ADAMTS4 (BioGRID) [PMID 33961781]; AMMECR1 (IntAct) [PMID 21304492]; ANTXR1 (IntAct/HPRD) [PMID 16564009]; ANTXR2 (IntAct/HPRD) [PMID 16564009]; APOB (BioGRID) [PMID 18948618]; ATP13A2 (IntAct/BioGRID) [PMID 22645275]; AXIN1 (IntAct/DIP/BioGRID/HPRD) [PMID 12897152, 16890161, 19107203, 20128690, 22682247, 23892894 and 3 more]; B3GAT1 (BioGRID) [PMID 34079125]; B3GAT2 (BioGRID) [PMID 33961781]; BAGE2 (BioGRID) [PMID 33961781]; BAMBI (IntAct) [PMID 18838381]; BTNL2 (BioGRID) [PMID 33961781]; CAPRIN2 (IntAct/BioGRID) [PMID 18762581]; CAV1 (IntAct/BioGRID) [PMID 16890161, 28966723, 34079125]; CBLN4 (BioGRID) [PMID 33961781]; CCL1 (BioGRID) [PMID 34407391]; CCN6 (BioGRID) [PMID 33961781]; CCNF (BioGRID) [PMID 36114006]; CFC1 (BioGRID) [PMID 33961781]; CHST9 (IntAct/BioGRID) [PMID 26186194, 28514442, 33961781]; CKLF (IntAct/BioGRID) [PMID 32296183]; CLEC2B (BioGRID) [PMID 33961781].
LRP6 interacts with CMA1 (BioGRID) [PMID 33961781]; CRISP2 (BioGRID) [PMID 33961781]; CSNK1A1 (IntAct/BioGRID) [PMID 28514442, 33961781]; CSNK1A1L (BioGRID) [PMID 33961781]; CTNNB1 (IntAct/BioGRID) [PMID 16890161, 31262711]; CTSG (BioGRID) [PMID 33961781]; DAB2 (IntAct) [PMID 22491013]; DHH (BioGRID) [PMID 33961781]; DKK1 (IntAct/DIP/BioGRID/HPRD) [PMID 11357136, 11448771, 15035989, 19339249, 20093360, 21944579 and 6 more]; DKK2 (IntAct/DIP/BioGRID/HPRD) [PMID 11742004, 21944579, 33961781]; DKKL1 (IntAct/BioGRID) [PMID 28514442, 33961781]; DNMT3B (BioGRID) [PMID 33961781]; ECEL1 (BioGRID) [PMID 33961781]; EDF1 (BioGRID) [PMID 35271311]; EDN3 (BioGRID) [PMID 33961781]; EEA1 (IntAct) [PMID 16890161]; ELOVL5 (BioGRID) [PMID 34079125]; EPN1 (BioGRID) [PMID 25871009]; ETV6 (IntAct/BioGRID) [PMID 26186194, 28514442, 33961781, 35140242]; FCGRT (IntAct/BioGRID) [PMID 28514442]; FZD5 (BioGRID/HPRD) [PMID 12121999, 12857724]; FZD8 (BioGRID/HPRD) [PMID 11029007, 11448771, 15908424, 20093360]; GAS8 (BioGRID) [PMID 26344197]; GGH (BioGRID) [PMID 33961781]; GJA1 (BioGRID) [PMID 34079125].
LRP6 interacts with GPATCH2 (BioGRID) [PMID 33961781]; GRIN2A (BioGRID) [PMID 33961781]; GSK3A (IntAct/BioGRID) [PMID 16365045, 30824926]; GSK3B (IntAct/BioGRID/HPRD) [PMID 16365045, 16890161, 19107203]; GXYLT1 (BioGRID) [PMID 33961781]; HGF (BioGRID) [PMID 33961781]; HLA-G (BioGRID) [PMID 33961781]; IGFBP4 (IntAct/DIP) [PMID 18528331]; IL5RA (BioGRID) [PMID 33961781]; IQGAP1 (BioGRID) [PMID 24639526]; ITCH (BioGRID) [PMID 28966723]; KCNE3 (BioGRID) [PMID 33961781]; KLK15 (BioGRID) [PMID 33961781]; KLK2 (BioGRID) [PMID 33961781]; KLK3 (BioGRID) [PMID 33961781]; KLK5 (IntAct/BioGRID) [PMID 28514442, 33961781]; KRAS (IntAct/BioGRID) [PMID 30194290]; KREMEN1 (IntAct) [PMID 27524201]; LGR4 (BioGRID) [PMID 24639526]; LMBR1L (BioGRID) [PMID 31073040]; LRP5 (BioGRID) [PMID 28966723]; LRRK2 (IntAct/BioGRID) [PMID 22899650, 27013965]; LYPD1 (BioGRID) [PMID 33961781]; LYZL1 (BioGRID) [PMID 33961781]; MDK (BioGRID) [PMID 12573468].
LRP6 interacts with MGAT4C (IntAct/BioGRID) [PMID 28514442, 33961781]; NCR3 (BioGRID) [PMID 33961781]; NMS (BioGRID) [PMID 33961781]; NPC1 (BioGRID) [PMID 18948618]; NRAS (IntAct/BioGRID) [PMID 30194290]; OVOL2 (BioGRID) [PMID 33961781]; P2RX2 (BioGRID) [PMID 33961781]; PARP16 (IntAct/BioGRID) [PMID 26186194, 28514442, 33961781]; PDGFRB (IntAct/DIP) [PMID 21245321]; PI15 (BioGRID) [PMID 33961781]; PODN (BioGRID) [PMID 33961781]; POMK (IntAct/BioGRID) [PMID 26186194, 28514442, 32707033, 33961781]; PRG2 (BioGRID) [PMID 33961781]; PRG3 (BioGRID) [PMID 33961781]; PRSS37 (IntAct/BioGRID) [PMID 28514442, 33961781]; PTPRH (IntAct/BioGRID) [PMID 27880917]; RAB11A (IntAct) [PMID 16890161]; RAC3 (BioGRID) [PMID 31871319]; RASD2 (IntAct/BioGRID) [PMID 26186194, 28514442, 33961781]; RASSF1 (IntAct/BioGRID) [PMID 26186194, 28514442, 33961781]; RHOB (BioGRID) [PMID 31871319, 34079125]; RHOJ (BioGRID) [PMID 31871319]; RIPK4 (IntAct/DIP) [PMID 23371553]; RPS27A (DIP) [PMID 18378904]; SCGB1D1 (IntAct/BioGRID) [PMID 28514442, 33961781].
LRP6 interacts with SDC3 (BioGRID) [PMID 27880917]; SDF2L1 (BioGRID) [PMID 33961781]; SEC61B (BioGRID) [PMID 34079125]; SERPINF1 (BioGRID) [PMID 21576363]; SIRPD (BioGRID) [PMID 33961781]; SOST (IntAct/DIP/BioGRID) [PMID 15908424, 21471202, 21944579, 28514442, 33961781]; ST3GAL4 (BioGRID) [PMID 33961781]; ST8SIA4 (IntAct/BioGRID) [PMID 28514442]; ST8SIA5 (BioGRID) [PMID 33961781]; SYT9 (BioGRID) [PMID 33961781]; TAFA2 (BioGRID) [PMID 33961781]; TAFAZZIN (IntAct/BioGRID) [PMID 26186194, 28514442, 33961781]; TENT4A (IntAct/BioGRID) [PMID 28514442, 33961781]; TGIF2LY (IntAct/BioGRID) [PMID 28514442, 33961781]; TGOLN2 (BioGRID) [PMID 35696571]; TLNRD1 (HPRD) [PMID 16989816]; TLR1 (BioGRID) [PMID 33961781]; TMEM17 (IntAct/BioGRID) [PMID 26638075]; TRABD2B (IntAct) [PMID 22726442]; TRAF6 (BioGRID) [PMID 31262711]; TRIM67 (BioGRID) [PMID 36215168]; UBA52 (DIP) [PMID 18378904]; UBB (DIP) [PMID 18378904]; UBC (IntAct/DIP) [PMID 18378904]; VIRMA (BioGRID) [PMID 29507755].
LRP6 interacts with WDR25 (BioGRID) [PMID 33961781]; WNT1 (BioGRID/HPRD) [PMID 11029007, 11448771]; WNT10B (IntAct/BioGRID) [PMID 28514442]; WNT3 (IntAct) [PMID 31036956]; WNT3A (IntAct/DIP/BioGRID/HPRD) [PMID 12897152, 14739301, 15459103, 19339249, 19910923, 20093360 and 3 more]; WNT5A (BioGRID) [PMID 19056682, 19910923]; ZKSCAN8 (BioGRID) [PMID 33961781]; ZNF383 (BioGRID) [PMID 33961781]; ZNRF3 (IntAct/DIP/BioGRID) [PMID 22575959, 36131013].
LRP6 is in a complex with ANGPTL4 (CORUM) [PMID 29017031]; DKK1 (CORUM) [PMID 27524201]; FZD5 (CORUM) [PMID 22473993]; KREMEN1 (CORUM) [PMID 27524201]; LGR5 (CORUM) [PMID 22473993]; PTH (CORUM) [PMID 18981475]; PTH1R (CORUM) [PMID 18981475]; SDC1 (CORUM) [PMID 29017031]; SDC2 (CORUM) [PMID 29017031]; SDC4 (CORUM) [PMID 29017031].